ZNF428 (zinc finger protein 428)
Homo sapiens, ChEA3 tissue library, retina

Content: genes co-expressed with the factor in samples of this tissue

Co-expressed genes (300):
COA3, NAT14, PET100, WBP1, DNAL4, TCEA2, TFPT, UBL5, NUDT16L1, EDF1, UQCR10, CHMP2A, BACC1, NDUFA11, POLR2I, DYNLRB1, SMARCB1, USF2, PTOV1, ALKBH7, TMEM9, VPS25, DCTN3, SOX15, ATP6AP1,
UBL7, COX6B1, PPP2R1A, ATP5ME, MCRIP1, ESS2, MPND, BLOC1S1, ATP6V1F, TMEM219, NDUFA6, FIZ1, NAA38, RBX1, SMDT1, VPS28, WDR83OS, RNF167, NEDD8, SLC25A11, LIN37, IDH3G, TRIR, CDIPT, PSENEN,
DDRGK1, LCMT1, RAB11B, COX4I1, DYRK1B, SPAG7, C19orf53, DENND6B, ZNF358, NANOS3, MEA1, RALY, PCIF1, NDUFA7, TECR, PRDX2, NRSN2, RHBDD2, BEX3, NDUFA3, NDUFA13, NDUFB7, ASMTL, RPS15, TXN2,
SCAND1, MAPK3, LSM7, RANGRF, PGAP3, ABHD14A, INAFM1, DGCR6L, LRRC75B, MLST8, NDUFB10, CA11, RNASEK, ZNF784, CAMSAP3, TMEM94, SNU13, ZNF768, PEX39, NDUFB8, TRAPPC6A, MAGED2, SRP14, PNKD, NECAB3,
MLLT1, TBCB, ATP5PO, SEZ6L2, SGTA, TMEM230, GEMIN7, SGSM3, ROMO1, YJU2, GARIN5A, PRAF2, RANBP3, ATP5IF1, NAPA, RTL8C, C16orf86, TIMM17B, ZNF574, NOP53, PMVK, RP11-364B14.3, UQCR11, RABAC1, MRPL20,
MRPL54, THTPA, C1orf122, TBC1D17, GPS2, LAMTOR4, ATP6V0B, VEGFB, COXFA4, YIPF3, SDR39U1, EIF3K, MRPL27, BAD, TMA7, COX5B, BTBD2, FAU, GPR137, SMIM26, PPP6R2, WDR83, ARHGAP4, SLC25A6, TRMT112,
ATP5PF, MICOS13, TMEM175, KLHDC3, TMUB2, SEPTIN5, ROGDI, ERG28, KLHL22, GET3, PPP1R7, RPL36, DEDD2, MRPL40, COX7A2, TMEM222, DHPS, PKIG, AIP, PAFAH1B3, RNF40, SNX12, APOE, ACOT8, ECSIT,
CFAP410, NDUFB11, UQCRQ, B3GAT3, APLP1, BSCL2, NDUFAF3, CFAP184, PIN1, NDN, GSK3A, TOMM6, TBKBP1, DCAKD, LRRC73, SLC35H1, ZNF362, PARK7, NDUFB3, PACS2, BBLN, PAQR4, MRPL43, NME3, THAP7,
NDUFS8, FUZ, EVI5L, NDUFB9, TAB1, IFT140, ZSCAN1, PEMT, STX5, RARA, ZNF446, CUTA, P4HTM, PDK2, LENG1, ATP5MG, MPP2, TMEM141, PIANP, MED16, MIEN1, RNF181, PSMC5, LMF1, FAAP100,
LHPP, ATP6V0E2, TOMM7, PMM1, LKAAEAR1, SELENOW, IFI27L1, NDUFA8, CPT1C, AK1, ELOB, ANKRD54, GRINA, LYPLA2, SAT2, DEAF1, USP11, DGCR6, COPS9, CHMP6, APOO, AC004754.3, ZBTB45, NDUFA1, CXXC5,
SPSB3, HEXIM2, PEF1, FKBP8, ATP5MJ, CFAP20, ETV2, PSMB1, CHCHD10, GPR108, CDPF1, PALM, B4GAT1, OTUB1, PPP1R11, ZNF444, CCDC9, KCTD2, PDXP, COPS7A, ATP5MC1, TMEM258, ARL8A, COX17, SUMO3,
UBA52, AIFM3, ZNF629, JMJD8, TRAPPC1, PARD6A, PLA2G6, WASH3P, FBRS, ATP6V0C, RTL8B, RPL18, STUB1, COX6C, NPAS1, SF3B5, MRPL34, R3HDM4, SUPT4H1, PPDPF, WBP2, RP11-34P13.15, DPM3, FIS1, LAGE3
